dendrite self-avoidance
Sus scrofa, Gene Ontology annotations

The process in which dendrites recognize and avoid contact with sister dendrites from the same cell.

Identifier: GO:0070593
Synonyms: dendrite repulsion
Parent terms: is a neuron recognition
Aspect: biological process
Evidence codes: IBA biological aspect of ancestor; IEA electronic annotation

Genes annotated directly (1):
- DSCAM (DS cell adhesion molecule): involved in, IBA; IEA

Genes annotated directly: involved in, IBA (5):
- CHL1 (cell adhesion molecule L1 like)
- CNTN4 (contactin 4)
- DSCAML1 (DS cell adhesion molecule like 1)
- MYOT (myotilin)
- NEXN (nexilin F-actin binding protein)
